thrombosis
Danio rerio, Alliance of Genome Resources disease annotations

A vascular disease caused by the formation of a blood clot inside a blood vessel, obstructing the flow of blood through the circulatory system.

Identifier: DOID:0060903
Synonyms: Blood Clot; Blood Clots; Thromboses; Thrombus
Parent terms: is a vascular disease; is a Embolism and Thrombosis
Child terms with annotated genes: heparin cofactor II deficiency (1); Venous Thrombosis (40); Intracranial Embolism and Thrombosis (5)
Evidence codes: IEA electronic annotation

Associated genes (65):
- mbl2 (mannose binding lectin 2): implicated via orthology, IEA based on MBL2 (Hsa)
- f3a (coagulation factor III, tissue factor a): marker via orthology, IEA based on F3 (Hsa), F3 (Rno)
- serpinf1 (serpin peptidase inhibitor, clade F (alpha-2 antiplasmin, pigment epithelium derived factor), member 1): implicated via orthology, IEA based on SERPINF1 (Hsa)
- vwf (von Willebrand factor): implicated via orthology, IEA based on Vwf (Rno)
- pecam1b (platelet and endothelial cell adhesion molecule 1b): implicated via orthology, IEA based on PECAM1 (Hsa)
- gsna (gelsolin a): implicated via orthology, IEA based on GSN (Hsa)
- comta (catechol-O-methyltransferase a): implicated via orthology, IEA based on COMT (Hsa)
- zgc:113828 (zgc:113828): marker via orthology, IEA based on SERPINA5 (Hsa)
- f13a1a.1 (coagulation factor XIII A chain a, tandem duplicate 1): implicated via orthology, IEA based on F13A1 (Hsa)
- pik3cb (phosphatidylinositol-4,5-bisphosphate 3-kinase, catalytic subunit beta): implicated via orthology, IEA based on Pik3cb (Rno)
- mmp9 (matrix metallopeptidase 9): implicated via orthology, IEA based on MMP9 (Hsa) | marker via orthology, IEA based on Mmp9 (Rno)
- il10 (interleukin 10): implicated via orthology, IEA based on IL10 (Hsa)
- vtna (vitronectin a): implicated via orthology, IEA based on VTN (Hsa)
- hbl1 (hexose-binding lectin 1): implicated via orthology, IEA based on MBL2 (Hsa)
- hbl4 (hexose-binding lectin 4): implicated via orthology, IEA based on MBL2 (Hsa)
- serpina7 (serpin peptidase inhibitor, clade A (alpha-1 antiproteinase, antitrypsin), member 7): marker via orthology, IEA based on SERPINA5 (Hsa)
- f13a1b (coagulation factor XIII A chain b): implicated via orthology, IEA based on F13A1 (Hsa)
- mthfr (methylenetetrahydrofolate reductase (NAD(P)H)): implicated via orthology, IEA based on MTHFR (Hsa)
- plaub (plasminogen activator, urokinase b): marker via orthology, IEA based on Plau (Rno)
- c5ar1 (complement C5a receptor 1): implicated via orthology, IEA based on C5ar1 (Rno)
- pros1 (protein S): implicated via orthology, IEA based on PROS1 (Hsa)
- proca (protein C (inactivator of coagulation factors Va and VIIIa), a): implicated via orthology, IEA based on PROC (Hsa)
- itga2.3 (integrin, alpha 2 (CD49B, alpha 2 subunit of VLA-2 receptor), tandem duplicate 3): implicated via orthology, IEA based on ITGA2 (Hsa)
- habp2 (hyaluronan binding protein 2): implicated via orthology, IEA based on HABP2 (Hsa)
- f7i (coagulation factor VIIi): implicated via orthology, IEA based on F7 (Hsa), F7 (Rno)
- comtb (catechol-O-methyltransferase b): implicated via orthology, IEA based on COMT (Hsa)
- jak2b (Janus kinase 2b): implicated via orthology, IEA based on JAK2 (Hsa), Jak2 (Rno)
- vtnb (vitronectin b): implicated via orthology, IEA based on VTN (Hsa)
- p2ry12 (purinergic receptor P2Y12): implicated via orthology, IEA based on P2ry12 (Rno)
- vcam1b (vascular cell adhesion molecule 1b): marker via orthology, IEA based on Vcam1 (Rno)
- hbl2 (hexose-binding lectin 2): implicated via orthology, IEA based on MBL2 (Hsa)
- f7 (coagulation factor VII): implicated via orthology, IEA based on F7 (Hsa), F7 (Rno)
- hif1ab (hypoxia inducible factor 1 subunit alpha b): marker via orthology, IEA based on Hif1a (Rno)
- serpine1 (serpin peptidase inhibitor, clade E (nexin, plasminogen activator inhibitor type 1), member 1): marker via orthology, IEA based on SERPINE1 (Hsa), Serpine1 (Rno) | implicated via orthology, IEA based on SERPINE1 (Hsa)
- il6 (interleukin 6 (interferon, beta 2)): marker via orthology, IEA based on Il6 (Rno)
- itga2.2 (integrin subunit alpha 2, tandem duplicate 2): implicated via orthology, IEA based on ITGA2 (Hsa)
- itgam.2 (integrin, alpha M (complement component 3 receptor 3 subunit), tandem duplicate 2): marker via orthology, IEA based on ITGAM (Hsa)
- tbxa2r (thromboxane A2 receptor): implicated via orthology, IEA based on Tbxa2r (Rno)
- mmp30 (matrix metallopeptidase 30): implicated via orthology, IEA based on MMP3 (Hsa) | marker via orthology, IEA based on Mmp3 (Rno)
- f2 (coagulation factor II, thrombin): implicated via orthology, IEA based on F2 (Hsa)
- plat (plasminogen activator, tissue): implicated via orthology, IEA based on PLAT (Hsa)
- cxcl8b.3 (C-X-C motif chemokine ligand 8b, tandem duplicate 3): marker via orthology, IEA based on Cxcl6 (Rno), PPBP (Hsa)
- mmp2 (matrix metallopeptidase 2): implicated via orthology, IEA based on Mmp2 (Rno)
- il1b (interleukin 1, beta): marker via orthology, IEA based on Il1b (Rno)
- ccl35.2 (chemokine (C-C motif) ligand 35, duplicate 2): marker via orthology, IEA based on Ccl2 (Rno)
- hif1aa (hypoxia inducible factor 1 subunit alpha a): marker via orthology, IEA based on Hif1a (Rno)
- serpinc1 (serpin peptidase inhibitor, clade C (antithrombin), member 1): implicated via orthology, IEA based on SERPINC1 (Hsa), Serpinc1 (Rno)
- il1fma (interleukin-1 family member A): implicated via orthology, IEA based on IL1RN (Hsa)
- hp (haptoglobin): marker via orthology, IEA based on HP (Hsa)
- plaua (plasminogen activator, urokinase a): marker via orthology, IEA based on Plau (Rno)
- fga (fibrinogen alpha chain): implicated via orthology, IEA based on FGA (Hsa)
- cd40lg (CD40 ligand): marker via orthology, IEA based on CD40LG (Hsa) | implicated via orthology, IEA based on Cd40lg (Rno)
- f3b (coagulation factor III, tissue factor b): marker via orthology, IEA based on F3 (Hsa)
- ntd5 (ntl-dependent gene 5): implicated via orthology, IEA based on Apoh (Rno)
- f5 (coagulation factor V): implicated via orthology, IEA based on F5 (Hsa)
- ccl38.6 (chemokine (C-C motif) ligand 38, duplicate 6): marker via orthology, IEA based on CCL2 (Hsa), Ccl2 (Rno)
- itgb3a (integrin subunit beta 3a): implicated via orthology, IEA based on ITGB3 (Hsa)
- gsnb (gelsolin b): implicated via orthology, IEA based on GSN (Hsa)
- itgb3b (integrin subunit beta 3b): implicated via orthology, IEA based on ITGB3 (Hsa)
- jak2a (Janus kinase 2a): implicated via orthology, IEA based on JAK2 (Hsa), Jak2 (Rno)
- tfpia (tissue factor pathway inhibitor a): implicated via orthology, IEA based on TFPI (Hsa)
- fgb (fibrinogen beta chain): implicated via orthology, IEA based on FGB (Hsa)
- f8 (coagulation factor VIII, procoagulant component): implicated via orthology, IEA based on F8 (Hsa)
- pecam1a (platelet and endothelial cell adhesion molecule 1a): implicated via orthology, IEA based on PECAM1 (Hsa)
- ccl38.1 (chemokine (C-C motif) ligand 38, duplicate 1): marker via orthology, IEA based on CCL2 (Hsa), Ccl2 (Rno)

Further genes annotated to more specific terms (31):
- serpind1 (serpin peptidase inhibitor, clade D (heparin cofactor), member 1)
- nrp1a (neuropilin 1a)
- mhc1zja (major histocompatibility complex class I ZJA)
- vegfaa (vascular endothelial growth factor Aa)
- kl (klotho)
- igf1rb (insulin like growth factor 1b receptor)
- fgf2 (fibroblast growth factor 2)
- aqp1a.1 (aquaporin 1 (Colton blood group) a, tandem duplicate 1)
- crp6 (C-reactive protein 6)
- gpx3 (glutathione peroxidase 3)
- thbd (thrombomodulin)
- crp7 (C-reactive protein 7)
- crp3 (C-reactive protein 3)
- apoa1a (apolipoprotein A1a)
- mhc1zda (major histocompatibility complex class I ZDA)
- crp5 (c-reactive protein, pentraxin-related 5)
- apoa1b (apolipoprotein A1b)
- mhc1uma (major histocompatibility complex class I UMA)
- mhc1zca (major histocompatibility complex class I ZCA)
- igf1ra (insulin like growth factor 1a receptor)
- vegfbb (vascular endothelial growth factor Bb)
- nrp1b (neuropilin 1b)
- apcs (amyloid P component, serum)
- mhc1uba (major histocompatibility complex class I UBA)
- mhc1zea (major histocompatibility complex class I ZEA)
- vegfab (vascular endothelial growth factor Ab)
- mhc1zba (major histocompatibility complex class I ZBA)
- aqp1a.2 (aquaporin 1 (Colton blood group) a, tandem duplicate 2)
- crp4 (C-reactive protein 4)
- mhc1zfa (major histocompatibility complex class I ZFA)
- pon1 (paraoxonase 1)
